Organism: Homo sapiens
Source: Harmonizome dataset DisGeNET Gene-Disease Associations
Set type: disease
Association: gene-disease associations curated from genetic association studies
Measurement: genetic association by data aggregation from genome-wide association and other genetic association studies

Genes (119):
- PBK (PDZ binding kinase)
- SIX1 (SIX homeobox 1)
- MAPK1 (mitogen-activated protein kinase 1)
- GAPDH (glyceraldehyde-3-phosphate dehydrogenase)
- ABCA4 (ATP binding cassette subfamily A member 4)
- HSPA5 (heat shock protein family A (Hsp70) member 5)
- PSME3 (proteasome activator subunit 3)
- GDNF (glial cell derived neurotrophic factor)
- HSPH1 (heat shock protein family H (Hsp110) member 1)
- DMPK (DM1 protein kinase)
- FAM135B (family with sequence similarity 135 member B)
- CREBBP (CREB binding lysine acetyltransferase)
- IL4 (interleukin 4)
- AR (androgen receptor)
- NLRX1 (NLR family member X1)
- MAPT (microtubule associated protein tau)
- ATXN2 (ataxin 2)
- TFEB (transcription factor EB)
- VEGFA (vascular endothelial growth factor A)
- TNF (tumor necrosis factor)
- GRIA2 (glutamate ionotropic receptor AMPA type subunit 2)
- HSPA4 (heat shock protein family A (Hsp70) member 4)
- SYTL1 (synaptotagmin like 1)
- JAG1 (jagged canonical Notch ligand 1)
- PPARG (peroxisome proliferator activated receptor gamma)
- EPHB2 (EPH receptor B2)
- NFE2L2 (NFE2 like bZIP transcription factor 2)
- GFRA1 (GDNF family receptor alpha 1)
- NEFL (neurofilament light chain)
- IGF1R (insulin like growth factor 1 receptor)
- NEFH (neurofilament heavy chain)
- PMP22 (peripheral myelin protein 22)
- TBP (TATA-box binding protein)
- VDR (vitamin D receptor)
- NUP62 (nucleoporin 62)
- MAP7 (microtubule associated protein 7)
- OTX2 (orthodenticle homeobox 2)
- SQSTM1 (sequestosome 1)
- STOML1 (stomatin like 1)
- CASP3 (caspase 3)
- KAT2A (lysine acetyltransferase 2A)
- IGFALS (insulin like growth factor binding protein acid labile subunit)
- SUCO (SUN domain containing ossification factor)
- INSR (insulin receptor)
- MMP2 (matrix metallopeptidase 2)
- CERS6 (ceramide synthase 6)
- NRF1 (nuclear respiratory factor 1)
- ATXN1 (ataxin 1)
- HSF1 (heat shock transcription factor 1)
- TNFRSF1A (TNF receptor superfamily member 1A)
- BECN1 (beclin 1)
- SEMA3B (semaphorin 3B)
- GTF2H1 (general transcription factor IIH subunit 1)
- DNAJB1 (DnaJ heat shock protein family (Hsp40) member B1)
- SOD1 (superoxide dismutase 1)
- GNA12 (G protein subunit alpha 12)
- HAP1 (huntingtin associated protein 1)
- SPAG9 (sperm associated antigen 9)
- IRF1 (interferon regulatory factor 1)
- ZKSCAN3 (zinc finger with KRAB and SCAN domains 3)
- LDHA (lactate dehydrogenase A)
- URI1 (URI1 prefoldin like chaperone)
- HSPB8 (heat shock protein family B (small) member 8)
- UCP2 (uncoupling protein 2)
- PRMT6 (protein arginine methyltransferase 6)
- SOD2 (superoxide dismutase 2)
- KHDRBS1 (KH RNA binding domain containing, signal transduction associated 1)
- COX5B (cytochrome c oxidase subunit 5B)
- GABPA (GA binding protein transcription factor subunit alpha)
- HIF1A (hypoxia inducible factor 1 subunit alpha)
- SMAD1 (SMAD family member 1)
- TRIP10 (thyroid hormone receptor interactor 10)
- IL6 (interleukin 6)
- HTT (huntingtin)
- BAG3 (BAG cochaperone 3)
- ATXN3 (ataxin 3)
- SCN3A (sodium voltage-gated channel alpha subunit 3)
- DCTN4 (dynactin subunit 4)
- WDR1 (WD repeat domain 1)
- DNAJA1 (DnaJ heat shock protein family (Hsp40) member A1)
- PRNP (prion protein (Kanno blood group))
- CD24 (CD24 molecule)
- RAN (RAN, member RAS oncogene family)
- MZB1 (marginal zone B and B1 cell specific protein)
- DNMT1 (DNA methyltransferase 1)
- RET (ret proto-oncogene)
- MYH8 (myosin heavy chain 8)
- BPTF (bromodomain PHD finger transcription factor)
- CHCHD10 (coiled-coil-helix-coiled-coil-helix domain containing 10)
- MYO5B (myosin VB)
- TGFB1 (transforming growth factor beta 1)
- POT1 (protection of telomeres 1)
- CRP (C-reactive protein)
- FXN (frataxin)
- BCAR1 (BCAR1 scaffold protein, Cas family member)
- SEMA6A (semaphorin 6A)
- CEBPD (CCAAT enhancer binding protein delta)
- DNAJB2 (DnaJ heat shock protein family (Hsp40) member B2)
- FBN1 (fibrillin 1)
- C9orf72 (C9orf72-SMCR8 complex subunit)
- ERBB2 (erb-b2 receptor tyrosine kinase 2)
- AQP1 (aquaporin 1 (Colton blood group))
- STAT1 (signal transducer and activator of transcription 1)
- SRY (sex determining region Y)
- HES5 (hes family bHLH transcription factor 5)
- CELF2 (CUGBP Elav-like family member 2)
- SEPTIN7 (septin 7)
- SERPINE1 (serpin family E member 1)
- HSP90AA1 (heat shock protein 90 alpha family class A member 1)
- LY6E (lymphocyte antigen 6 family member E)
- ZEB1 (zinc finger E-box binding homeobox 1)
- GRM2 (glutamate metabotropic receptor 2)
- AKT1 (AKT serine/threonine kinase 1)
- IGF1 (insulin like growth factor 1)
- GPT (glutamic--pyruvic transaminase)
- GH1 (growth hormone 1)
- ADCYAP1 (adenylate cyclase activating polypeptide 1)
- SMN1 (survival of motor neuron 1, telomeric)
- KAT2B (lysine acetyltransferase 2B)

Set: Bulbo-Spinal Atrophy, X-Linked
Link: https://www.disgenet.org/browser/0/1/0/C1839259
